Disease: Waardenburg syndrome type 4B
Species: Danio rerio
Database: Alliance of Genome Resources disease annotations
Description: A Waardenburg syndrome characterized by pigmentary abnormalities of the hair, skin, and eyes, congenital sensorineural hearing loss, and Hirschsprung disease that has material basis in homozygous and heterozygous mutation in the EDN3 gene on chromosome 20q13.
Identifier: DOID:0110954
Synonyms: Waardenburg syndrome type IVB; Waardenburg syndrome with Hirschsprung disease type 4B; WS4B
Parent terms: is a Waardenburg Syndrome Type 4
Evidence codes: IEA electronic annotation

Associated genes (1):
- edn3b (endothelin 3b): implicated via orthology, IEA based on EDN3 (Hsa); IEA based on Edn3 (Mmu)
